Organism: Homo sapiens
Source: Harmonizome dataset GeneRIF Biological Term Annotations
Set type: biological term
Association: gene-biological term associations from literature-supported statements describing functions of genes
Measurement: association by literature curation

Genes (87):
- CRP (C-reactive protein)
- CD34 (CD34 molecule)
- GNB3 (G protein subunit beta 3)
- HABP2 (hyaluronan binding protein 2)
- SOD1 (superoxide dismutase 1)
- MUC1 (mucin 1, cell surface associated)
- SEPTIN9 (septin 9)
- HMGB1 (high mobility group box 1)
- AGT (angiotensinogen)
- TGFB1 (transforming growth factor beta 1)
- F2RL1 (F2R like trypsin receptor 1)
- NPPA (natriuretic peptide A)
- ESM1 (endothelial cell specific molecule 1)
- NOX1 (NADPH oxidase 1)
- IL27 (interleukin 27)
- CDH5 (cadherin 5)
- SERPINE1 (serpin family E member 1)
- ACE (angiotensin I converting enzyme)
- TNFRSF6B (TNF receptor superfamily member 6b)
- LTA (lymphotoxin alpha)
- AGTR1 (angiotensin II receptor type 1)
- IL1RN (interleukin 1 receptor antagonist)
- LCN2 (lipocalin 2)
- STAT3 (signal transducer and activator of transcription 3)
- AVP (arginine vasopressin)
- TNC (tenascin C)
- BIRC5 (baculoviral IAP repeat containing 5)
- IL6 (interleukin 6)
- PLA2G2A (phospholipase A2 group IIA)
- SFTPB (surfactant protein B)
- INHBA (inhibin subunit beta A)
- COMT (catechol-O-methyltransferase)
- KCNQ1 (potassium voltage-gated channel subfamily Q member 1)
- HLA-DQB1 (major histocompatibility complex, class II, DQ beta 1)
- CXCL10 (C-X-C motif chemokine ligand 10)
- SFTPA2 (surfactant protein A2)
- CST3 (cystatin C)
- TF (transferrin)
- TNNT2 (troponin T2, cardiac type)
- MIF (macrophage migration inhibitory factor)
- CCL2 (C-C motif chemokine ligand 2)
- F3 (coagulation factor III, tissue factor)
- FASLG (Fas ligand)
- HMOX1 (heme oxygenase 1)
- GSTP1 (glutathione S-transferase pi 1)
- PTPRC (protein tyrosine phosphatase receptor type C)
- TTR (transthyretin)
- CCR2 (C-C motif chemokine receptor 2)
- LRP1 (LDL receptor related protein 1)
- A2M (alpha-2-macroglobulin)
- SLC6A4 (solute carrier family 6 member 4)
- VEGFA (vascular endothelial growth factor A)
- GCLC (glutamate-cysteine ligase catalytic subunit)
- SFTPC (surfactant protein C)
- FLT1 (fms related receptor tyrosine kinase 1)
- CYP1A1 (cytochrome P450 family 1 subfamily A member 1)
- DMBT1 (deleted in malignant brain tumors 1)
- NOS3 (nitric oxide synthase 3)
- PROC (protein C, inactivator of coagulation factors Va and VIIIa)
- MMP9 (matrix metallopeptidase 9)
- PLAU (plasminogen activator, urokinase)
- TNF (tumor necrosis factor)
- GHRL (ghrelin and obestatin prepropeptide)
- EGF (epidermal growth factor)
- PENK (proenkephalin)
- HSD11B2 (hydroxysteroid 11-beta dehydrogenase 2)
- NPSR1 (neuropeptide S receptor 1)
- NPPB (natriuretic peptide B)
- FOSL1 (FOS like 1, AP-1 transcription factor subunit)
- ADIPOQ (adiponectin, C1Q and collagen domain containing)
- SFTPD (surfactant protein D)
- MEGF10 (multiple EGF like domains 10)
- ABCD1 (ATP binding cassette subfamily D member 1)
- IL10 (interleukin 10)
- AGER (advanced glycosylation end-product specific receptor)
- NFKB1 (nuclear factor kappa B subunit 1)
- CXCL8 (C-X-C motif chemokine ligand 8)
- IL1B (interleukin 1 beta)
- S1PR3 (sphingosine-1-phosphate receptor 3)
- PROZ (protein Z, vitamin K dependent plasma glycoprotein)
- MYLK (myosin light chain kinase)
- SFTPA1 (surfactant protein A1)
- FAS (Fas cell surface death receptor)
- ABCA3 (ATP binding cassette subfamily A member 3)
- PI3 (peptidase inhibitor 3)
- TFPI (tissue factor pathway inhibitor)
- HLA-DRB1 (major histocompatibility complex, class II, DR beta 1)

Gene set: distress
